Organism: Homo sapiens
Source: Harmonizome dataset GO Molecular Function Annotations 2025
Set type: molecular function
Association: gene-molecular function associations from curated gene annotations
Measurement: association by literature curation

Genes (60):
AGO3 NOB1 TSNAX PMS2 AGO2 MBLAC1 ERCC5 SND1 ANKLE1 PIWIL3 FEN1 ERCC4 APLF DIS3 ZC3H12A ANG MUS81 ERN2 ZC3H12D ZC3H12B REXO4 SMG6 CPSF3 PNKP OGG1
RNASET2 RAG1 RNASEL RNASEK SLFN14 SETMAR EXOG ANKZF1 MRE11 NYNRIN BIVM PIWIL1 ZC3H12C ERN1 RCL1 PIWIL4 ENDOU RPS3 INTS11 NTHL1 KHNYN ZRANB3 AGO4 YBEY N4BP2
DICER1 APEX1 PIWIL2 MBD4 ENDOG DCLRE1C LACTB2 SLFN13 AGO1 ELAC2

Gene list: endonuclease activity
Catalysis of the hydrolysis of ester linkages within nucleic acids by creating internal breaks. (Gene Ontology, GO_0004519)
Link: http://amigo.geneontology.org/amigo/term/GO:0004519
